Amyotrophic Lateral Sclerosis
Mus musculus, miEAA, miRWalk Diseases mature

microRNAs (1):
- mmu-miR-206-3p
